Organism: Mus musculus
Source: miEAA, miRWalk GO mature

microRNAs (8):
mmu-let-7b-5p, mmu-miR-106a-5p, mmu-miR-106b-5p, mmu-miR-17-5p, mmu-miR-20a-5p, mmu-miR-375-3p, mmu-miR-466h-5p, mmu-miR-93-5p

microRNA set: GO0060397 jak stat cascade involved in growth hormone signaling pathway
